# distal arthrogryposis type 5

Organism: Drosophila melanogaster
Source: Alliance of Genome Resources disease annotations
Evidence codes: IEA electronic annotation

A distal arthrogryposis characterized by distal arthrogryposis with ocular abnormalities that has material basis in heterozygous gain of function mutation in the PIEZO2 gene on chromosome 18p11.22-p11.21.

Associated genes (2):
- Piezo (piezo): implicated via orthology, IEA based on PIEZO2 (Hsa), pezo-1 (Cel)
- Pzl (Piezo-like): implicated via orthology, IEA based on PIEZO2 (Hsa), pezo-1 (Cel)

Identifier: DOID:0111608
Synonyms: arthrogryposis-oculomotor limitation-electroretinal anomalies syndrome; arthrogryposis with oculomotor limitation and electroretinal abnormalities; DA5; DAIIB; distal arthrogryposis type IIb; distal arthrogryposis with ophthalmoplegia
Parent terms: is a distal arthrogryposis; is a autosomal dominant disease; is a ophthalmoplegia; is a retinal disease
